Liver progenitor cell, Fetal liver
Homo sapiens, CellMarker 2.0

Papers: Notch is the key factor in the process of fetal liver stem/progenitor cells differentiation into hepatocytes. Development, growth & differentiation 2012 (PMID 22680933)
Tissue: Fetal liver
Condition: normal

Marker genes (1):
- NOTCH3 (notch receptor 3): experiment (PMID 22680933)
